# positive regulation of sodium ion transport

Organism: Homo sapiens
Source: Harmonizome dataset GO Biological Process Annotations
Set type: biological process
Association: gene-biological process associations from curated gene annotations
Measurement: association by literature curation

Any process that increases the frequency, rate or extent of the directed movement of sodium ions (Na+) into, out of or within a cell, or between cells, by means of some agent such as a transporter or pore. (Gene Ontology, GO_0010765)

Genes (31):
PRSS8, CNKSR3, WNK3, DRD4, SCN5A, CNTN1, ATP1B1, TESC, AHCYL1, ANK3, GPD1L, NOS1, SCN3B, ATP1B3, DMD, FXYD1, GLRX, NEDD4L, SCN1B, ACTN4, ATP1B2, FGF12, PKP2, AKT1, NKX2-5,
FGF14, IKBKB, CHP1, SCN4B, WNK2, SLC9A1

Link: http://amigo.geneontology.org/amigo/term/GO:0010765
